Disease: Primary cholangiocarcinoma of intrahepatic biliary tract
Species: Homo sapiens
Database: DisGeNET, all sources
UMLS: C4284013
Class: Neoplastic Process

Score 0.1 to 0.3 (2):
IDH1 TP53

Score below 0.1, mostly text-mined (272):
KRAS, FGFR2, IDH2, CD274, EGFR, ALB, BRAF, BAP1, AFP, CRP, CTNNB1, ERBB2, KRT19, L1CAM, SMAD4, PIK3CA, PIK3CB, PIK3CD, PIK3CG, SPP1, ARID1A, PBRM1, BCL2, CD44, CDH1,
CDKN2A, EZH2, GLP1R, GNAS, HDAC1, HIF1A, HSPA9, KDR, MDM2, MUC1, MUC5AC, NOTCH1, ROS1, S100A11, CXCL5, CXCL12, SOX9, TGFB1, TPM1, VEGFC, PROM1, CHD1L, POSTN, MIR212, ACTB,
AKT1, APC, ARAF, ARSA, ASPH, BAX, CCND1, BMI1, BRCA2, CAPNS1, RUNX1, RUNX3, CBLB, CD68, ADGRE5, CDH2, CDK4, CDX2, CEACAM5, CEACAM3, CEACAM7, CCR7, COL3A1, CPS1, ATF2,
CTAG1B, CYP7A1, CYP17A1, CD55, DAPK1, DECR1, DMBT1, DPYD, EEF1A2, EPHA2, SLC29A1, ERCC2, EYA4, ESR2, ESRRB, MECOM, FABP5, FAP, FBLN1, FGFR4, FOXM1, FLT4, GAB1, GPC3, GLS,
GLUL, GRB2, GSTP1, H2AZ1, HMGB1, HOXB7, HRAS, HSF1, HSPA4, HSPG2, IL1B, ITGA3, ITGB3, LDHA, LOXL2, EPCAM, SMAD2, ME1, CXCL9, MLH1, MMP2, MMP9, ABCC1, MUC2, MUC6,
MYC, CEACAM6, NEUROG1, NF2, NRDC, OGG1, P2RX7, PCYT1A, PECAM1, ABCB1, PKM, POU5F1, PPA1, MAPK3, MAP2K7, PSG2, PSMD10, PTEN, PTHLH, PTK7, PTPN3, RAB1A, RAD51, RAF1, RBP1,
RNF2, RPL41, S100A6, SATB1, SDC1, SDC2, SFRP1, SHMT2, FSCN1, SPINK1, SRC, STAT3, STK11, TAP2, TAFAZZIN, TFDP1, TFF1, TGFBI, THAS, THY1, TIMP1, TLR2, TNF, TYMS, VEGFA,
VIM, PTP4A1, CXCR4, KAT6A, NR4A3, MFAP5, SLC7A5, CUL4A, PPM1D, BHLHE40, IRS2, BECN1, FCGBP, UBE2M, PCSK7, LRRFIP1, MAGI1, HOMER1, TRAF4, HDAC9, NUAK1, DLEC1, AKT3, GNE, PDZK1IP1,
YAP1, CKAP4, HHLA2, RASSF1, ZHX2, MMRN1, SMUG1, SETD2, UHRF1, ADGRE2, DELEC1, PPHLN1, GINS2, WWOX, KRT20, CCHCR1, TRIM44, RNF43, IMP3, FBXW7, STYK1, HDAC8, MUC13, SEMA6A, FTO,
VTCN1, ZC3H12A, TET1, CD276, REG4, AFAP1-AS1, WNT3A, DNER, PRRT2, AZIN2, UHRF2, LRRK2, UBE2F, AGR3, CTAG1A, GADL1, LIAT1, MIR142, MIR145, MIR146A, MIR150, MIR152, MIR191, MIR193A, MIR195,
MIR200C, MIR204, MIR21, MIR214, MIR223, MIR26B, MIR330, MIR376C, MIR424, POU5F1P3, CRNDE, POU5F1P4, MIR590, CDKN2B-AS1, PCAT6, COMMD3-BMI1, COL18A1-AS2, HOXC13-AS, CCAT2, LNCNEF, CERNA3, LOC110283621
